Polyneuropathy
Homo sapiens, DisGeNET, curated associations

UMLS: C0152025
Class: Disease or Syndrome

Associated genes (4):
- NMNAT2 (nicotinamide nucleotide adenylyltransferase 2): score 0.31; GENOMICS_ENGLAND; 2 papers
- EPO (erythropoietin): score 0.30; CTD; 1 papers
- SCP2 (sterol carrier protein 2): score 0.30; CTD; 1 papers
- PNPLA6 (patatin like domain 6, lysophospholipase): score 0.30; CTD; 1 papers
